GO term: TERT-RMRP complex
Species: Canis lupus familiaris
Database: Gene Ontology annotations
Description: A ribonucleoprotein complex that has RNA-directed RNA polymerase (RdRP) activity, and is composed of telomerase reverse transcriptase (TERT) and the non-coding RNA component of mitochondrial RNA processing endoribonuclease (RMRP).
Identifier: GO:1990572
Synonyms: telomerase reverse transcriptase:RMRP RNA complex
Parent terms: is a RNA-directed RNA polymerase complex; is a ribonucleoprotein complex
Aspect: cellular component
Evidence codes: IEA electronic annotation

Genes annotated directly (1):
- TERT (telomerase reverse transcriptase): part of, IEA
